Organism: Homo sapiens
Source: Enrichr library Jensen TISSUES
Set type: genes or proteins expressed in a tissue or cell type
Resource: http://tissues.jensenlab.org/

Genes (9):
- SLA (Src like adaptor)
- HBEGF (heparin binding EGF like growth factor)
- GIMAP5 (GTPase, IMAP family member 5)
- YWHAE (tyrosine 3-monooxygenase/tryptophan 5-monooxygenase activation protein epsilon)
- CXCL3 (C-X-C motif chemokine ligand 3)
- EHMT2 (euchromatic histone lysine methyltransferase 2)
- IL1B (interleukin 1 beta)
- CXCL2 (C-X-C motif chemokine ligand 2)
- SNTB1 (syntrophin beta 1)

Gene set: Histiocytic_lymphoma_cell
